# RNFT2

Organism: Homo sapiens
Source: miEAA, miRTarBase mature

microRNAs (8):
hsa-miR-197-3p, hsa-miR-26b-3p, hsa-miR-345-5p, hsa-miR-4494, hsa-miR-4530, hsa-miR-4771, hsa-miR-7977, hsa-miR-922
